GO term: UDP-N-acetylglucosamine transmembrane transporter activity
Species: Mus musculus
Database: Gene Ontology annotations
Description: Enables the transfer of a UDP-N-acetylglucosamine from one side of a membrane to the other. N-acetylglucosamine is a substance composed of N-acetylglucosamine, a common structural unit of oligosaccharides, in glycosidic linkage with uridine diphosphate.
Identifier: GO:0005462
Parent terms: is a pyrimidine nucleotide-sugar transmembrane transporter activity
Aspect: molecular function
Evidence codes: IBA biological aspect of ancestor; IEA electronic annotation; IMP mutant phenotype; ISO sequence orthology; ISS sequence or structural similarity

Genes annotated directly (5):
- Slc35g3 (solute carrier family 35, member G3): enables, IMP (part of glycoprotein biosynthetic process; occurs in Golgi membrane) PMID:41222000
- Gprasp3 (G protein-coupled receptor associated sorting protein family member 3): enables, ISS; IEA; ISO
- Slc35b4 (solute carrier family 35, member B4): enables, IBA; IEA; ISO
- Slc35d2 (solute carrier family 35, member D2): enables, IBA
- Slc35d1 (solute carrier family 35 (UDP-glucuronic acid/UDP-N-acetylgalactosamine dual transporter), member D1): enables, IBA
